Set: non-membrane-bounded organelle
Species: Homo sapiens
Database: Harmonizome dataset COMPARTMENTS Text-mining Protein Localization Evidence Scores
Description: Organized structure of distinctive morphology and function, not bounded by a lipid bilayer membrane. Includes ribosomes, the cytoskeleton and chromosomes. (Gene Ontology, GO_0043228)
Set type: cellular component
Association: protein-cellular component associations from automated text-mining of biomedical literature
Measurement: association by text-mining

Genes (1653):
H3-3B, H3-3A, H3-7, TPM1, GFAP, CD34, TP53, ENO2, CDH1, DNAH8, FN1, H2AC18, H2AC19, H2AC20, AKT1, VCL, CDC42, MAP2, CALM2, CALM1, CALM3, MAPT, NES, TUBA1A, SYP,
TNNT2, RAC1, RAC3, TTN, MYLK, PCNA, DES, SRC, H4C6, H4C3, H4C2, H4C1, H4C5, H4C4, H4C12, H4C11, H4C9, H4C8, H4C13, H4C16, H4C15, H4C14, CALD1, DNM2, MYH6,
CD4, GSN, CASP3, EZR, CD68, HDAC9, ATM, ACTG1, MAP4, KRT7, DMD, AURKB, H2AX, MSN, PXN, MBP, KRT8, ANK1, MYOG, MYOD1, NEFH, ACTB, INS, NGF, EPB41,
TNNI3, DCTN1, ALB, RDX, CDH2, SMARCA4, PARP1, F8, PFN1, MB, RAD51, MGAM, PLK1, CDK1, TOP1, CTCF, NEFM, PFN2, PFN4, TJP1, HSPA4, MYO5A, FMN1, NCAM1, MTOR,
ESR1, CD44, MACROH2A1, HRAS, KRT5, CDKN2A, KRT14, BRCA1, H2AB2, EEF1A1, SRY, CSN1S1, SPTB, H2AB1, HBA2, TFAM, HBA1, DNMT3B, H2AC8, H2AC4, H2AZ2, JUN, MACROH2A2, B3GAT1, TGFB1,
H2AC11, KRT18, H2AJ, H2AC14, H2AC7, H2AC17, H2AC12, CHEK1, CTTN, DNTT, KRT20, FGF2, EEF2, ALPP, SMARCA2, ALPG, ALPL, MAP1B, BUB1B, CALB2, TH, IVL, RBFOX3, RNASEH2A, ERBB2,
HDAC1, TNF, NUCLEOLIN, FSCN1, WAS, SOD2, CASR, DNMT1, POLG, SEPTIN5, RPS6, MECP2, KIF11, VASP, MCM7, PTPA, BAX, RPS6KB1, NPM1, FLG, BDNF, EGFR, FBLL1, NEB, MYL12A,
LYZ, PGR, THY1, FOS, DNAH9, CALCA, TERT, AR, NUMA1, CHGA, CENPB, MYBPC3, GAPDH, MCM2, AFP, DCX, CNTLN, VIM, CCND1, DNASE1, POLI, H2BC1, CCNB1, FLNA, MLANA,
H2BC26, H2BC18, H2BC7, H2BC4, H2BC9, H2BC5, GLUL, HMGB1, CDK2, DSP, CRYAB, GJA1, EIF4E, MDM2, CDK5, RAD52, ANXA5, IGF1, MYH7, BUB1, NANOG, CENPC, CBX5, ESPL1, KRT19,
SUV39H1, ATR, S100B, MYH9, DYNC1H1, CENPE, ICAM1, PTPRC, PTMS, BIRC5, MMP2, PLEK, EZH2, PCNT, INCENP, CDC6, CDKN1A, DNAH5, CLIP1, PAK1, CAST, CDH5, RPL11, PPP1R12A, TERF1,
MYO6, MT-ATP8, SRF, CALB1, KRT1, MYL2, GLB1, KITLG, PRKDC, PVALB, LMNA, DNAH14, DNAH12, IL1B, MMP9, CDC20, OCLN, CS, EIF4G1, NR3C1, RAD21, HMGB2, MYC, RAC2, WT1,
KDM1A, KRT86, CAT, MYF5, HSP90AA1, SMC3, AIF1, SOX2, PRC1, RPS19, PAFAH1B1, ACP3, MYH11, VEGFA, WRN, TAGLN, GATA4, HDAC6, PROM1, ILK, BRCA2, NEFL, PTER, SLC25A16, CREB1,
DAG1, FSCN2, PGK1, EEF1A1P6, RFC1, IQGAP1, VWF, KRAS, STAT3, GSTA1, ACTN4, KRT81, KRT10, KLK3, GSTA4, GSTA3, FSCN3, AMELY, MRE11, DYNLL1, GSTA2, JUP, IL6, PTEN, KAT2B,
UBTF, ACHE, ITGAM, SPTA1, CENPS, TAC1, MLH1, RFC5, CTNNB1, CDC14A, EDA, RFC4, RFC3, CD99, FUT4, MYBPC1, PTH, PKN1, ACTA1, PLS1, EIF4EBP1, HDAC2, PRKN, NF1, RFC2,
NF2, TWNK, GRIN2B, BAG2, AMELX, S100A4, INA, LORICRIN, NPPA, MARCKS, CHAT, NOTCH1, CDC45, NGFR, MCF2, SIRT1, SST, ZEB1, NRAS, TG, LIMK1, MARS1, HMGB3, POMC, RPS3,
DNMT3A, GAP43, ROCK1, UTRN, MYO1A, RAD50, NPHS1, TF, ZYX, TSPO, RB1, EWSR1, HVCN1, DCTN2, MYO7A, TNC, BRD4, PDGFRA, SYN1, PDGFB, DDX19B, PLK4, STMN1, MYB, FGF1,
FYN, RPS14, ANXA2, BAG1, AGO2, CD79A, NEXN, MYBPC2, RPL5, KRT16, CREBBP, FLNC, CBX3, CHD1, GDNF, MAPK8, KRT17, MYOM2, TOP3A, SIRT2, BUB3, CDC7, GRIA1, COA8, SEBOX,
TPX2, HDAC3, PAX2, ATRX, CDT1, AQP4, CXCL12, DHFR, AURKA, SMARCB1, MYO1C, PIWIL1, VAV1, FTH1, SPO11, CCR5, NOS3, TMOD4, LGALS4, RHO, RAD18, NEK2, IGF2, CFL1, MYO1E,
DECR1, ZFY, ANLN, PPARG, BCL2L1, KIT, LIG1, FTL, ALK, MUS81, CASP9, CDK4, GJB2, CASP8, RAP2B, PAX7, SAR1A, HSPD1, DBN1, PAX6, CAPN2, SETD1A, ARF3, OLIG2, NTF3,
GPX1, MYH2, BMI1, NIPBL, RAB1B, MYLK3, NKX2-1, MAPK14, FMR1, MIB1, ARHGAP35, ARHGAP1, PKM, RHOB, DICER1, POT1, GSK3B, LDB3, MDC1, EIF2S1, CKAP5, MYOT, TOPBP1, PTPN11, SMAD2,
GPX4, XPA, S100A9, CBS, HNRNPC, SMARCA5, YWHAQ, GAN, TRIM21, ZHX2, SMARCA1, SGO1, TNS1, OGG1, IL2, BANF1, CENPF, NPTX2, CD5, KIF23, GPX5, HNRNPDL, NHERF1, GRIN2A, SHH,
RNASE1, SYCP3, ACTN2, CENPA, TAT, PYGM, ROCK1P1, TBP, XPO1, RASSF1, PLK2, TPI1, RPL3, TIA1, ROCK2, MYL3, MYH1, FANCD2, ODC1, KRT6A, CRK, RPL22, NDC80, MYOCD, TUBB,
SPTAN1, SPAST, BCL2, RPS12, PTTG1, EMD, RPL7, UCN, CCL2, ACTA2, FEN1, PTGER4, SPP1, TPM3, RPS2, PFKM, PKLR, KIF4A, SMTN, PRM1, PYGB, PYGL, VCAM1, SEPTIN7, ERVW-1,
LIG3, KRT9, SETD2, MKI67, STAU1, XPC, MET, MMUT, SFTPB, ARHGDIA, TINF2, TIAM1, PTPN12, TPM2, EIF4B, FUS, NDC1, SOX9, CDH23, RPA2, PABPC1, RPL4, H2AZ1, SYNPO, CAV1,
MAPK3, LIG4, PSIP1, FOXA1, APP, PTPN3, MSH2, GCG, G3BP1, CDCA8, MAG, MCM3, NPS, DYNLT1, CAMK2G, APC, RPLP0, SLC1A2, SATB1, RNF8, TMSB4X, CLSPN, SYNM, RAD9A, PTGS2,
ZW10, RPL10A, EIF5, H1-1, KLF4, TGM1, EIF5B, AFDN, GRB2, KRT4, PAX3, CSF2, EGR1, RPS6KA1, ITGA2B, MSTN, CA2, CSRP3, MSH6, SETDB1, ASXL1, SLC4A1, HMGN1, CCN2, TFRC,
CNTF, RAD17, RPL32, HIF1A, BCR, YY1, LMNB1, MYO1B, KIF5B, CTNND1, KRT13, KAT5, MCM4, DLG1, SHANK3, ARF6, SIRT6, ITGB1, CETN2, APOE, HSPB1, GMNN, ACTC1, MYO10, PTPRD,
MYF6, RPL13A, KIF2C, AIFM1, GALC, MARK2, STMN2, ACTR2, TWIST1, HTT, MCM8, DGUOK, KIF1A, RAG1, ACTN1, KRT2, ACE, HSPA8, EDN1, ASPM, RPS17, SLC1A3, TYMP, DBF4, ESCO1,
HLA-C, ITGB3, NFIX, CDC25C, NDUFB11, ERCC4, ACTG2, FASLG, ANXA1, DDX6, NPY, NFIC, GPR162, PARD6A, UHRF1, H3C13, H3C14, H3C15, G6PD, BGLAP, ITGB4, HOMER1, EXO1, SMAD3, S100A6,
HMGN2, CARS1, ZEB2, DLG3, TACC3, RACK1, CENPH, JAK2, POLH, ENO1, STN1, TTL, HLA-B, RASA1, INSR, RET, CASK, RPS6KA5, BMP4, SYK, CXCL8, HNF4A, NPHS2, GRP, SUPT6H,
RUNX1, ZFX, EP300, NME2, CNP, XRCC1, DIAPH3, DEK, MNX1, RPL10AP3, POTEF, IL1A, BAIAP2, DNA2, SMC5, MYCN, FBXO32, CA4, VDR, CARD17P, SEPTIN9, REV1, UBE2H, LBR, HMGA2,
ACT, SIRT7, RLBP1, CLDN7, PLAU, EIF6, ITGA2, PARG, MAPRE1, WASL, NDEL1, UNG, RNF168, ISL1, CHAF1A, MYL1, POTEI, MYEF2, SPARC, EIF5A, PPP1R14A, SRSF2, BCL6, PROS1, COIL,
HNMT, CDX2, IRS1, DMRT1, OGT, LCK, PALLD, GPHN, ESPN, CD24, HBB, NEUROD1, KDM6A, KRT6B, LGALS1, ATP11A, GJB6, GAD2, MACF1, RPS5, TFE3, OBSCN, DKC1, GAST, NIN,
DSTN, YBX1, LATS1, MYH10, BMP2, MC1R, ATRIP, DPYSL2, APOBEC3G, BRD2, H1-2, WAPL, H1-5, KLHL2, MCPH1, HBG2, FANCM, ZKSCAN7, FGF7, COX6CP4, PDPN, ROM1, CAPN3, PTHLH, GTF3C1,
XRCC6, H1-0, ASCL1, CSNK2A1, CLDN1, NECTIN1, BSN, SNORA29, CD86, GUK1, KNG1, CTCFL, ANK3, ERCC2, FGFR1, CNN1, MEF2C, ABCB1, PCDH15, WDHD1, DCP2, RUNX2, ITGB2, CFL2, CD19,
CD2AP, AGO1, NFIB, PPP1CA, MPO, NRCAM, PSD, STARD13, NRF1, SYNE1, DCP1A, CHFR, IFNA1, LIMK2, KIF3A, RPS10, TMOD1, HMGA1, KRT15, TSPY3, TSPY10, IDH1, TCHH, SARS1, MYO15A,
TIMP1, KDR, RPS27A, ITGB8, NUF2, RPL29, KNL1, BCAR1, DAXX, ARHGAP18, POU5F1, SLC2A1, RPS15, CKM, MUC1, SIN3A, CALR, ARHGEF7, TNKS, BCL2L11, KRTAP11-1, PRM2, F2, SSH1, TUB,
PMP22, CTSD, TLN1, RPS16, MYL6, LGALS3, MATK, CBL, GATA3, RPA1, PTK2, HUS1, MAP6, DLG4, TJP2, SYCP1, BCHE, RCOR1, ERCC1, EDNRB, KDM5C, RPS7, MCM10, ABL1, FLT1,
KIF2A, VIP, FLNB, TPPP, MBTPS1, SUMO2, CETN1, SMC2, FBXO17, PRNP, CD7, TAF8, ITGB7, GATA2, SDC4, SMARCAL1, PNPT1, ECT2, YARS1, PHF1, BICD1, RACGAP1, RRN3, PLG, KAT2A,
NFIA, PHB1, CPAP, ITGB6, TRIM28, PPP2CA, RAG2, RPS26, RPS13, SSBP1, GLI1, TAP1, PDGFRB, SIRT3, AURKC, RBBP4, SUZ12, IDH2, PIP, MRM2, HJURP, RPL35A, BBOX1, HNRNPA1, MMP1,
PGM1, COX4I1, ELAVL3, TBX1, CRP, XRCC3, SERPINE2, DOT1L, REL, MOG, TSPY1, TNP2, ARHGEF1, RAN, CSH2, TYR, SMARCC1, SERPINA6, ADCY2, REN, PTCH1, DST, DAZ2, RING1, RPS24,
SLC26A4, HMOX1, SAG, MCAM, CD38, EPS8, PLCG1, REV3L, SDF4, TRPV1, DAZ1, GYPE, RELA, CSNK2B, CDKN1B, SKP1, TNP1, LEP, DAAM1, RPL19, NUMB, ANK2, MTERF1, GADD45A, FAM20C,
PPY, GTF2B, PPP4C, CDC25A, SUMO3, RELN, MLC1, CFTR, RMI1, CR1, RND3, TXN, DNMT3L, AMACR, ANOS1, CENPV, TBX5, PTBP1, CLASP2, PRIM1, TAL1, SOX10, SRRM1, ABCG2, RPL12,
WDR5, PPARGC1A, SEMA3A, SLK, RICTOR, PPP1CB, CSF1R, SMC1A, AGER, KDM6B, HNRNPA2B1, DMTN, STK38, DDB1, CDK5RAP2, GOT2, TFB2M, HSF1, PTGS1, SIRT5, HPRT1, PPP1CC, ERCC5, F2R, TOP2B,
KLF1, MAPK1, TICAM2, CSK, IGF1R, NEDD1, GTF3A, IFNG, RPL10, CASP6, TNNT1, TLR4, H1-4, MEN1, FABP3, CENPT, SFTPC, H1-3, SPTBN1, NFE2, SIRT4, PPP1R9B, STK11, UBB, HDAC4,
ADD1, LMNB2, NEBL, SHANK2, MARCHF7, POLR2A, FOXM1, TYRO3, ELAVL1, TRIP10, SRSF1, TTR, FGFR2, AMPH, ARPC3, MPV17, KIF15, GNRH1, LSM1, L1CAM, CTSB, MMP14, RPS8, ITGAL, SERPINA4,
MUC5B, EP400, PTK2B, ATF3, SSRP1, PRL, SCGB1A1, PAK4, SEPTIN6, CARM1, GH1, KMT2A, DYRK1A, MYH3, HBZ, FABP7, MAPK9, DLGAP5, DAZL, MPZ, PRMT1, RRBP1, DOCK1, ACKR1, C5AR1,
RPL14, GUSB, LYN, H3-5, KAT7, TGFB2, IFNB1, ADD2, TSC2, TIPIN, ETS1, PI3, MAP2K1, TERF2, DCLK1, MECOM, KIFC1, SBDS, STAT1, MAPKAPK2, RPL9, SNAI1, RPS9, FHOD1, RPS18,
REST, TET2, STAG2, RPS4Y1, MMP11, HLCS, RRM2B, CCK, GPI, CPEB1, SERPINB6, CAV3, MYOC, ARID1A, LTF, PPIA, SCIN, ASF1A, SHOX, KCNJ10, FXN, MTA1, PLN, EPHA4, MEF2A,
S100P, ITGA5, TOP2A, PADI4, KMT2B, CEP152, SELPLG, PRMT5, MSL2, PLA2G1B, MAP1S, NRG1, HOXA9, THBD, CSH1, CD163, DDB2, CLEC2A, FMN2, FOSL1, SP100, LRPAP1, HLA-A, HNRNPU, RAB8A,
HDAC8, HSPB8, CEP135, ELANE, DISC1, POLRMT, KDM4A, IGHV1-2, PPL, MITF, PIK3CA, RPS18P12, ADNP, SNAI2, VAV2, AVP, SLBP, ATAD5, HGF, ELP1, SLX4, SELL, POLG2, MFN2, PLAT,
TIMP2, PROS2P, PIK3C2A, HNRNPK, B2M, CXCR4, EIF2AK3, TUBB2A, LCE3C, MAP1A, RPL8, UBE2N, ME3, RTKN, TRRAP, TYMS, TTF1, KIF20A, MRPL13, NME1-NME2, SHANK1, CDKN1C, SS18, EPHB3, USH1C,
ING1, RPL26, HAVCR1, INHA, S100A10, BMP7, APRT, WDR1, GC, NPPB, KRT3, CHD4, CLEC10A, RPL6, ZWINT, PKP1, FANCI, FOXO4, VCP, HAND2, HMMR, RPS4X, PAX5, UBA52, MCM5,
NHP2, RECQL4, WASH6P, KLF10, LEF1, MGMT, HCK, ALDOA, BRD3, DUX4L6, HDAC5, BLOC1S2, SMAD4, DYNC2H1, IL4, MAP7, EVL, RCVRN, MTM1, RALA, CD9, JARID2, EDC3, AICDA, BLM,
NFAT5, UBC, MPG, CHD7, ZWILCH, ACO2, NEK6, LCE3B, KRT31, PRF1, WEE1, DTL, CDC25B, S100A1, CCL3, LSM14A, MMP3, POU5F1B, EHMT1, FOXP3, MYOM1, RO60, SERPINH1, MUTYH, WNT5A,
EVPL, NPSR1, EPB41L2, TSFM, NME3, WASHC1, SRCAP, SET, TNFSF10, XRN1, EPB41L1, PML, SSB, DIAPH1, TLR9, AARS1, NCK2, JAG2, EPCAM, APPL1, ANG, TPM4, GAD1, SFN, SEPTIN11,
HK1, RPS6KA3, EED, GRM1, MYO9B, HAT1, CTSS, GALK1, PLK3, PTN, WASH7P, TFB1M, DDX21, NOG, TGFBR2, UNC45B, TLK1, MYO3A, STIL, PSTPIP1, LARS1, RPL27, HOXC13, MYL9, SEPTIN2,
SMC6, MYH4, RNF20, GINS4, SDC2, CDK9, ACAN, KTN1, RPS15A, ITGA4, IARS1, GSTP1, NME4, BECN1, DBH, TUBA1C, CKAP2, WIPF2, TGM2, VAV3, RARA, AHR, MCM6, CEP192, HBE1,
SUMO1, APOLD1, ARHGAP21, ZNF135, SPAG5, ALYREF, CEP290, WHRN, DIAPH2, NUDC, SDC1, RPS20, SP1, CORO1A, EIF2AK4, PAX8, PSMC6, SEPTIN4, ARF1, GRM5, MDH1, AK1, FLI1, ESCO2, OPA1,
CDC27, HGFAC, RAB27A, PLEC, PKD1, KIF17, NFKBIA, SELE, DLGAP1, GZMB, SFTPA1, SGCA, RPS3A, VPS72, SMARCC2, ZFPM1, SUCLA2, AQP1, PIF1, GSR, MYO5B, POLL, E2F4, RPL30, CLASP1,
DUX4L8, DNAI1, PARVA, DSG1, COX5A, MSH4, MDH2, ATP2A2, TP63, SUN1, RTN4, CTSK, ERCC6L, SPRR1B, BTK, HSD3B1, PPP2CB, CNR1, TUBG1, LALBA, MYRF, PRMT2, TRIM24, DNAJB1, CCNB2,
MUC6, CADM1, KIF3B, SGO2, FBXW7, CSN2, PPP3CA, CDY1B, RPL21, NGDN, TNNI1, SNRPN, GOLPH3, FPR1, RPTOR, PARP2, PPP3CB, DAPK3, RPSA, ANO1, H3C6, ESR2, SP6, ALDOB, AKR1B1,
H3C3, H3C10, THBS1, CGN, NCOR1, ARPC2, ARHGEF2, KIF5A, CXCL10, CD33, JAG1, DSG3, LCN2, CELSR3, IL10, CASP2, LOX, CDK6, DYSF, OFD1, FHL2, H3C1, NCK1, BFSP2, NHERF2,
MUC2, RPS25, ENDOG, BRIP1, PPP6C, SCAI, SIK1, ALLC, KMT5B, CD47, CTSL, ARL2, RPL36, MYO1D, SUV39H2, PLS3, RPL27A, SVIL, BDP1, PRDX6, ADA, TCAP, ING3, PSEN1, SUMF2,
GSTM1, CCDC88A, MAD2L1, RUVBL2, MMP10, CLDN5, CASQ2, PIN1, FMNL1, VSX2, MRAP, LCP2, CIB1, SUPT5H, PDIA3, HLTF, CDH11, FOXA2, ID1, RARS1, RPS27, MIS12, NT5E, IL3, CBX1,
CNTROB, P4HB, PHB2, RPL15, CCNA2, NFATC1, S100A11, FKBP4, SERPINB1, IL2RA, UBE2V2, USF1, TNFRSF1A, UIMC1, CASQ1, CYP1A1, ALDOC, ABCE1, PBRM1, PRDX2, MPEG1, GRIA2, TLR5, NMD3, PPEF1,
LSP1, PPP3CC, SELP
